orofaciodigital syndrome IV
Rattus norvegicus, Alliance of Genome Resources disease annotations

An orofaciodigital syndrome that is characterized by dysmorphic facies, the development of harmartomas of the tongue, polydactyly and limb dysplasia, has material basis in autosomal recessive inheritance of mutations in the TCTN3 gene.

Identifier: DOID:0060374
Synonyms: Baraitser-Burn syndrome; Mohr-Majewski Syndrome; OFD4; OFDS IV; OFD Syndrome, Baraitser-Burn Type; OFD syndrome with tibial defects
Parent terms: is a autosomal recessive disease; is a orofaciodigital syndrome
Evidence codes: IEA electronic annotation

Associated genes (1):
- Tctn3 (tectonic family member 3): implicated via orthology, IEA based on TCTN3 (Hsa)
